# AGAUAAG

Organism: Arabidopsis thaliana
Source: miEAA, miRBase Seed family mature

microRNAs (1):
- ath-miR852
